# pre-mRNA 5'-splice site binding

Organism: Aspergillus nidulans FGSC A4
Source: Gene Ontology annotations
Aspect: molecular function
Evidence codes: IBA biological aspect of ancestor; IEA electronic annotation

Binding to a pre-mRNA 5' splice site sequence.

Genes annotated directly (3):
- AN1951: enables, IEA
- ANIA_06082 (60S ribosomal protein eL30): enables, IEA
- ANIA_01635 (putative mRNA splicing protein (Prp39)): contributes to, IBA

Identifier: GO:0030627
Synonyms: pre-mRNA 5' splice site binding
Parent terms: is a pre-mRNA binding
